GOMF_GLUTATHIONE_GAMMA_GLUTAMATE_HYDROLASE
Homo sapiens, MSigDB 2026.2.Hs, GO molecular function

glutathione gamma-glutamate hydrolase

Exact source: GO:0036374

Members (8):
GGTLC1 GGTLC3 GGT6 GGT5 GGT3P GGT7 GGTLC2 GGT1
